# LAMTOR3

Organism: Homo sapiens
Source: miEAA, NPInter precursor

microRNAs (9):
- hsa-mir-107
- hsa-mir-181c
- hsa-mir-196a-2
- hsa-mir-29c
- hsa-mir-30c-1
- hsa-mir-32
- hsa-mir-411
- hsa-mir-6766
- hsa-mir-6807
